Gene group: Peptidase family A1
Species: Homo sapiens
Database: HGNC gene groups
Description: Aspartic proteases are a catalytic type of protease enzymes that use an activated water molecule bound to one or more aspartate residues for catalysis of their peptide substrates. In general, they have two highly conserved aspartates in the active site and are optimally active at acidic pH. Nearly all known aspartyl proteases are inhibited by pepstatin.Aspartic endopeptidases EC 3.4.23. of vertebrate, fungal and retroviral origin have been characterised. More recently, aspartic endopeptidases associated with the processing of bacterial type 4 prepilin and archaean preflagellin have been described.Eukaryotic aspartic proteases include pepsins, cathepsins, and renins. They have a two-domain structure, arising from ancestral duplication. Retroviral and retrotransposon proteases (retroviral aspartyl proteases) are much smaller and appear to  be homologous to a single domain of the eukaryotic aspartyl proteases. Each domain contributes a catalytic Asp residue, with an extended active site cleft localized between the two lobes of the molecule. One lobe has probably evolved from the other through a gene duplication event in the distant past. In modern-day enzymes, although the three-dimensional structures are very similar, the amino acid sequences are more divergent, except for the catalytic site motif, which is very conserved. The presence and position of disulfide bridges are other conserved features of aspartic peptidases.
Identifier: HGNC group 1928
Child terms with annotated genes: Pepsinogens (4)

Members (8):
- BACE2 (beta-secretase 2)
- REN (renin)
- CTSE (cathepsin E)
- CTSD (cathepsin D)
- NAPSA (napsin A aspartic peptidase)
- CYMP (chymosin, pseudogene)
- BACE1 (beta-secretase 1)
- NAPSB (napsin B aspartic peptidase (pseudogene))

Further genes annotated to more specific terms (4):
PGA3, PGA4, PGA5, PGC
